neutrophil differentiation (GO:0030223)
Danio rerio, FishEnrichr library GO Biological Process 2018

Set type: genes annotated to a Gene Ontology biological process

Genes (21):
ada2b brf1a cebpa cfap251 csf3a csf3b csf3r etsrp gata1a jagn1a jagn1b lef1 meis1b ncor1 ncor2 pbx1a runx1 satb1b smarcd2 spi1b usb1
